GO term: stress response to metal ion
Species: Drosophila melanogaster
Database: Gene Ontology annotations
Description: Any process that results in a change in state or activity of a cell or an organism (in terms of movement, secretion, enzyme production, gene expression, etc.) as a result of a disturbance in organismal or cellular homeostasis caused by a metal ion stimulus.
Identifier: GO:0097501
Synonyms: response to metal ion stress
Parent terms: is a response to stress; is a response to metal ion
Child terms with annotated genes: stress response to cadmium ion (2); stress response to zinc ion (12)
Aspect: biological process
Evidence codes: IMP mutant phenotype

Genes annotated directly (2):
- MTF-1 (Metal response element-binding Transcription Factor-1): involved in, IMP PMID:18775584
- lncRNA:CR44138 (long non-coding RNA:CR44138): involved in, IMP PMID:37271361

Further genes annotated to more specific terms (14):
- ZnT35C (Zinc transporter 35C)
- Catsup (Catecholamines up)
- Zip71B (Zinc/iron regulated transporter-related protein 71B)
- ZnT33D (Zinc transporter 33D)
- Zip42C.2 (Zinc/iron regulated transporter-related protein 42C.2)
- Hmt-1 (Heavy metal tolerance factor 1)
- Zip89B (Zinc/iron regulated transporter-related protein 89B)
- MtnE (Metallothionein E)
- ZnT77C (Zinc transporter 77C)
- Zip42C.1 (Zinc/iron regulated transporter-related protein 42C.1)
- ZnT86D (Zinc transporter 86D)
- Zip99C (Zinc/iron regulated transporter-related protein 99C)
- ZnT41F (Zinc transporter 41F)
- ZnT63C (Zinc transporter 63C)
